# STK4

Organism: Homo sapiens
Source: miEAA, miRTarBase mature

microRNAs (156):
hsa-miR-373-3p, hsa-miR-513b-5p, hsa-miR-3156-3p, hsa-miR-4284, hsa-miR-7977, hsa-miR-363-5p, hsa-miR-5698, hsa-miR-3689a-3p, hsa-miR-6778-5p, hsa-miR-1276, hsa-let-7a-5p, hsa-miR-7111-5p, hsa-let-7i-5p, hsa-miR-6811-3p, hsa-miR-3121-5p, hsa-miR-6749-3p, hsa-miR-501-5p, hsa-miR-98-5p, hsa-miR-605-5p, hsa-miR-1256, hsa-miR-532-3p, hsa-miR-4301, hsa-miR-3934-3p, hsa-miR-887-5p, hsa-miR-4794,
hsa-miR-7703, hsa-miR-548az-3p, hsa-miR-488-3p, hsa-miR-3165, hsa-miR-3974, hsa-miR-4500, hsa-miR-4673, hsa-miR-548e-3p, hsa-miR-6780a-5p, hsa-miR-3934-5p, hsa-miR-4654, hsa-miR-518f-3p, hsa-miR-4537, hsa-miR-3115, hsa-miR-6513-5p, hsa-miR-202-3p, hsa-miR-508-5p, hsa-miR-4530, hsa-miR-4476, hsa-miR-1224-3p, hsa-miR-4424, hsa-miR-6499-3p, hsa-miR-6849-3p, hsa-miR-6507-5p, hsa-miR-4755-3p,
hsa-miR-4723-5p, hsa-miR-661, hsa-miR-214-5p, hsa-miR-3187-5p, hsa-miR-3910, hsa-miR-92a-3p, hsa-miR-3157-5p, hsa-miR-4709-3p, hsa-miR-6799-5p, hsa-miR-764, hsa-miR-6516-5p, hsa-miR-500a-5p, hsa-miR-6870-5p, hsa-miR-518a-3p, hsa-miR-7106-5p, hsa-miR-4724-5p, hsa-miR-6514-3p, hsa-miR-6809-5p, hsa-miR-548ar-3p, hsa-miR-625-5p, hsa-miR-4665-5p, hsa-miR-1233-5p, hsa-miR-6785-5p, hsa-miR-1285-3p, hsa-miR-6765-3p,
hsa-miR-4714-5p, hsa-let-7b-5p, hsa-miR-6883-5p, hsa-miR-3689b-3p, hsa-miR-652-3p, hsa-miR-4648, hsa-miR-196a-3p, hsa-miR-4769-5p, hsa-let-7e-5p, hsa-miR-4768-3p, hsa-miR-125b-2-3p, hsa-let-7c-5p, hsa-miR-101-5p, hsa-miR-548a-3p, hsa-miR-6860, hsa-miR-4653-5p, hsa-miR-1273h-5p, hsa-miR-30b-3p, hsa-miR-455-3p, hsa-miR-4519, hsa-miR-4433a-3p, hsa-miR-4668-5p, hsa-miR-1180-5p, hsa-miR-624-3p, hsa-miR-6730-5p,
hsa-let-7g-5p, hsa-miR-7114-3p, hsa-miR-1275, hsa-miR-6512-3p, hsa-miR-5681a, hsa-miR-548e-5p, hsa-miR-4435, hsa-miR-3122, hsa-miR-6720-5p, hsa-let-7d-5p, hsa-miR-3913-5p, hsa-miR-125a-3p, hsa-miR-4761-5p, hsa-miR-6847-3p, hsa-miR-6815-5p, hsa-miR-4302, hsa-miR-4457, hsa-miR-548an, hsa-miR-3667-5p, hsa-miR-766-3p, hsa-miR-4753-5p, hsa-miR-450a-1-3p, hsa-miR-664a-5p, hsa-miR-4252, hsa-miR-4428,
hsa-miR-548f-3p, hsa-miR-3185, hsa-miR-4645-5p, hsa-miR-19b-3p, hsa-miR-4728-5p, hsa-miR-6779-5p, hsa-miR-24-3p, hsa-miR-6745, hsa-miR-518c-3p, hsa-let-7f-5p, hsa-miR-6789-3p, hsa-miR-5189-5p, hsa-miR-5010-5p, hsa-miR-149-3p, hsa-miR-4458, hsa-miR-6768-3p, hsa-miR-3689c, hsa-miR-4525, hsa-miR-518d-3p, hsa-miR-4793-3p, hsa-miR-6876-5p, hsa-miR-4682, hsa-miR-612, hsa-miR-3675-5p, hsa-miR-4742-5p,
hsa-miR-6890-5p, hsa-miR-518b, hsa-miR-3921, hsa-miR-19a-3p, hsa-miR-6865-5p, hsa-miR-18a-5p
